# H3K4me3_Colonic Mucosa (part 1 of 3)

Organism: Homo sapiens
Source: Harmonizome dataset Roadmap Epigenomics Histone Modification Site Profiles
Set type: histone modification site profile
Association: gene-histone modification site profile associations by modification of histone near gene in cell or tissue
Measurement: histone DNA-binding by ChIP-seq

Genes (6929):
A2M, AAGAB, AAR2, AARD, AARSD1, AASDH, AASDHPPT, AASS, ABAT, ABCA17P, ABCA2, ABCA3, ABCB10, ABCB4, ABCB7, ABCB8, ABCC13, ABCC6, ABCD2, ABCD3, ABCD4, ABCF2, ABCG2, ABHD1, ABHD12B,
ABHD14A, ABHD14A-ACY1, ABHD14B, ABHD17B, ABHD18, ABHD5, ABHD6, ABITRAM, ABL1, ABL2, ABLIM1, ABLIM2, ABO, ABRAXAS1, ABT1, ABTB1, ACAA1, ACACA, ACAD10, ACAD11, ACAD8, ACAD9, ACADL, ACADSB, ACAN,
ACAP2, ACAT2, ACBD6, ACCS, ACER2, ACER3, ACHE, ACIN1, ACLY, ACO2, ACOT1, ACOT11, ACOT12, ACOT7, ACOX3, ACOXL, ACP2, ACP3, ACRBP, ACSL1, ACSM3, ACSS2, ACSS3, ACTA2, ACTL10,
ACTL6A, ACTN2, ACTR10, ACTR2, ACTR3C, ACTR5, ACTR6, ACVR1, ACVR1C, ACVR2A, ACY3, ADA, ADAM11, ADAM12, ADAM17, ADAM22, ADAM23, ADAM28, ADAM32, ADAM9, ADAMTS14, ADAMTS16, ADAMTS3, ADAMTS6, ADAMTS7,
ADAMTSL1, ADAMTSL5, ADAP2, ADARB1, ADAT2, ADCK1, ADCK5, ADCY2, ADCY3, ADCYAP1R1, ADGRA3, ADGRB2, ADGRB3, ADGRG6, ADGRG7, ADGRL1, ADGRL4, ADGRV1, ADH5, ADI1, ADIPOR2, ADK, ADORA2A-AS1, ADPGK, ADPRH,
ADPRM, ADRA1B, ADRA1D, ADRA2C, ADRB1, ADSL, ADSS1, AEBP2, AFDN, AFDN-DT, AFG1L, AFG2A, AFG2B, AFG3L1P, AFTPH, AGBL2, AGBL3, AGBL4, AGBL5, AGGF1, AGK, AGL, AGMAT, AGO3, AGO4,
AGPAT5, AGPS, AGTPBP1, AGTR1, AHCTF1, AHCY, AHI1, AHI1-DT, AHNAK2, AHR, AHSA1, AIDA, AIFM3, AIG1, AIM2, AIMP2, AIRE, AK5, AK7, AK8, AK9, AKAP10, AKAP11, AKAP5, AKAP7,
AKAP8L, AKAP9, AKIP1, AKR1E2, AKR7A2, AKR7L, AKT1S1, ALAS1, ALDH1A2, ALDH1A3, ALDH1L1, ALDH3A1, ALDH3A2, ALDH4A1, ALDH5A1, ALDH6A1, ALDOC, ALG10, ALG10B, ALG11, ALG12, ALG14, ALG2, ALG3, ALG6,
ALG8, ALKAL1, ALKAL2, ALKBH3, ALKBH4, ALKBH6, ALKBH8, ALOX12, ALOX15, ALOX15P1, ALS2, ALX1, ALX3, ALYREF, AMACR, AMDHD1, AMER1, AMER2, AMIGO1, AMMECR1L, AMN1, AMOT, AMZ2P1, ANAPC1, ANAPC11,
ANAPC13, ANAPC15, ANAPC7, ANGEL2, ANK1, ANK2, ANK3, ANKEF1, ANKHD1, ANKHD1-EIF4EBP3, ANKIB1, ANKMY2, ANKRA2, ANKRD13C, ANKRD13C-DT, ANKRD13D, ANKRD17, ANKRD18B, ANKRD18DP, ANKRD20A11P, ANKRD20A5P, ANKRD26, ANKRD27, ANKRD28, ANKRD29,
ANKRD31, ANKRD35, ANKRD36, ANKRD36B, ANKRD37, ANKRD39, ANKRD40, ANKRD45, ANKRD49, ANKRD6, ANKRD9, ANKS1A, ANKS1B, ANKS3, ANO10, ANO5, ANOS1, ANPEP, ANXA3, ANXA5, AOPEP, AOX1, AP1G1, AP1G2, AP1M1,
AP1M2, AP1S2, AP1S3, AP2A1, AP3B1, AP3B2, AP3M1, AP4M1, AP5Z1, APAF1, APBA1, APBB1, APBB2, APCDD1L, APEX1, APEX2, APH1B, APIP, APLF, APLP1, APMAP, APOBEC3B, APOBEC4, APOBR, APOC1,
APOL6, APOM, APOO, APOOL, APPL1, APRT, APTX, AQP5, AQP8, AQR, ARAP1, ARB2A, AREG, AREL1, ARFGAP3, ARFGEF1, ARFGEF3, ARFIP1, ARFIP2, ARFRP1, ARG2, ARHGAP1, ARHGAP11A, ARHGAP12, ARHGAP22,
ARHGAP24, ARHGAP25, ARHGAP26, ARHGAP33, ARHGAP4, ARHGAP45, ARHGAP5, ARHGAP6, ARHGEF10L, ARHGEF18, ARHGEF19, ARHGEF2, ARHGEF28, ARHGEF37, ARHGEF38, ARHGEF7, ARID3B, ARID4A, ARID4B, ARID5B, ARIH2, ARIH2OS, ARL1, ARL10, ARL15,
ARL16, ARL2, ARL2-SNX15, ARL2BP, ARL3, ARL6, ARL6IP6, ARL8A, ARMC10, ARMC2, ARMC3, ARMC5, ARMC6, ARMCX5-GPRASP2, ARMH4, ARNT2, ARPC1A, ARPC1B, ARPC3, ARPC4, ARPC4-TTLL3, ARPIN, ARPIN-AP3S2, ARRDC1-AS1, ARRDC2,
ARSA, ARSI, ARSJ, ARSK, ART5, ARV1, ARVCF, AS3MT, ASAH2B, ASAP1, ASAP3, ASB13, ASB16, ASB16-AS1, ASB2, ASB3, ASB6, ASB7, ASB8, ASCC1, ASCC2, ASCC3, ASF1A, ASF1B, ASH2L,
ASNS, ASPHD2, ASPM, ASPNAT, ASPSCR1, ASRGL1, ASTE1, ASXL2, ASXL3, ATAD1, ATAD2B, ATAD3A, ATAD5, ATF1, ATF2, ATF5, ATF6, ATF6B, ATG10, ATG101, ATG13, ATG16L2, ATG2A, ATG2B, ATG3,
ATG4A, ATG4B, ATG4C, ATG5, ATOH1, ATOSA, ATOSB, ATOX1, ATP10D, ATP11A, ATP13A2, ATP13A4, ATP1A3, ATP1B1, ATP1B2, ATP1B3, ATP5MC1, ATP5MC3, ATP5ME, ATP5MK, ATP5PB, ATP6AP1, ATP6AP2, ATP6V0D1, ATP6V1A,
ATP6V1C1, ATP6V1C2, ATP6V1D, ATP6V1F, ATP6V1G1, ATP6V1H, ATP8A2, ATP8B2, ATP8B3, ATPAF2, ATR, ATRIP, ATRNL1, ATRX, ATXN10, ATXN1L, ATXN7L2, AUNIP, AUP1, AURKA, AURKAIP1, AURKB, AUTS2, AVEN, AVPR1B,
AXDND1, AZI2, AZIN1, B2M, B3GALNT1, B3GALNT2, B3GALT2, B3GALT4, B3GALT5, B3GALT5-AS1, B3GAT2, B3GLCT, B3GNT4, B3GNT5, B3GNT7, B4GALT5, B4GALT6, B9D2, BAALC, BABAM2, BAG1, BAG4, BAG5, BANF1, BARD1,
BATF3, BBOF1, BBS1, BBS10, BBS2, BBS4, BBS5, BBS7, BCAM, BCAN, BCAS2, BCAS3, BCAS4, BCAT1, BCCIP, BCDIN3D, BCHE, BCKDHA, BCL11B, BCL2, BCL2A1, BCL2L12, BCL9L, BCLAF1, BCO1,
BCO2, BCRP2, BCS1L, BDNF-AS, BEAN1, BEND5, BEND6, BEST2, BET1, BEX2, BHLHA15, BHMT2, BICC1, BICD1, BICDL1, BIK, BIN3, BIRC2, BIRC5, BLM, BLMH, BLOC1S2, BLOC1S4, BLOC1S5, BLOC1S5-TXNDC5,
BLOC1S6, BLTP2, BLTP3A, BLTP3B, BLVRA, BLVRB, BLZF1, BMAL1, BMAL2, BMP3, BMP8B, BMPER, BMPR1B, BMPR2, BMS1, BMS1P4, BOC, BOD1L1, BOLA3, BOLA3-DT, BORA, BORCS8, BORCS8-MEF2B, BPGM, BPHL,
BPNT1, BPNT2, BRAP, BRCA1, BRCA2, BRD3OS, BRD4, BRD7, BRD8, BRD9, BRF1, BRF2, BRINP2, BRIP1, BRIX1, BRMS1L, BROX, BRSK1, BRWD1, BSDC1, BSN, BSN-DT, BST1, BST2, BTAF1,
BTBD10, BTBD2, BTBD9, BTD, BTLA, BTN2A3P, BTN3A1, BTN3A2, BTN3A3, BTRC, BUB1, BUD13, BUD23, BUD31, BYSL, BZW1, BZW2, C10orf88, C11orf21, C11ORF48, C11orf65, C11orf71, C11orf91, C12orf42, C12orf43,
C12orf56, C12orf60, C14orf119, C14orf132, C14orf39, C14orf93, C15orf40, C16orf46, C16orf95, C17orf100, C17orf107, C18ORF21, C19orf25, C19orf33, C19orf44, C19orf47, C19orf48P, C19orf73, C1D, C1GALT1, C1GALT1C1, C1orf122, C1orf174, C1orf210, C1orf220,
C1orf53, C1orf56, C1orf74, C1QBP, C1QL1, C1QL3, C1QTNF2, C1QTNF6, C1RL-AS1, C21orf58, C21orf91, C22orf23, C2CD2, C2CD3, C2CD4B, C2CD4C, C2CD4D, C2orf42, C2orf69, C3orf52, C3orf62, C3orf80, C4orf36, C4orf46, C5orf15,
C5orf22, C5orf34, C5orf63, C6orf118, C6orf120, C6orf52, C6orf62, C7orf25, C8orf33, C8orf48, C8orf76, C8orf82, C9orf163, C9orf40, C9orf43, C9orf78, C9orf85, CA13, CA3, CA5B, CA8, CAAP1, CAB39L, CABCOCO1, CABP1,
CABYR, CACFD1, CACHD1, CACNA1A, CACNA1D, CACNA2D1, CACNA2D2, CACNA2D3, CACTIN, CACYBP, CADM2, CADM4, CADPS2, CAGE1, CALB2, CALCOCO1, CALCRL, CALU, CAMK1D, CAMK2B, CAMK2N2, CAMK4, CAMKK1, CAMKMT, CAMLG,
CAMSAP1, CAMSAP2, CAMTA1, CAMTA2, CAND2, CANX, CAP1, CAPG, CAPN10, CAPN7, CAPRIN2, CAPS2, CAPZA1, CARD10, CARD14, CARD19, CARD8-AS1, CARF, CARINH, CARMIL1, CARNS1, CASC2, CASC3, CASK, CASP8,
CASS4, CASTOR3P, CATSPERE, CAVIN3, CBFA2T2, CBLB, CBLC, CBLN3, CBR4, CBX2, CBX3, CBX6, CBX7, CBX8, CBY1, CC2D2A, CC2D2B, CCBE1, CCDC102B, CCDC110, CCDC121, CCDC122, CCDC124, CCDC13, CCDC134,
CCDC136, CCDC137, CCDC138, CCDC14, CCDC144BP, CCDC144NL, CCDC146, CCDC149, CCDC15, CCDC150, CCDC157, CCDC159, CCDC163, CCDC167, CCDC169, CCDC169-SOHLH2, CCDC171, CCDC174, CCDC175, CCDC178, CCDC180, CCDC181, CCDC184, CCDC185, CCDC191,
CCDC28A, CCDC28B, CCDC39, CCDC43, CCDC59, CCDC6, CCDC60, CCDC62, CCDC63, CCDC66, CCDC74A, CCDC77, CCDC80, CCDC82, CCDC83, CCDC85B, CCDC87, CCDC88A, CCDC92, CCDC97, CCKBR, CCL2, CCL3, CCL5, CCN3,
CCNA2, CCNB2, CCND3, CCNE1, CCNE2, CCNF, CCNG2, CCNH, CCNL2, CCNP, CCNT2, CCPG1, CCRL2, CCS, CCSAP, CCSER2, CCT3, CCT4, CCT5, CCT6A, CCT6A2P, CCT6B, CCT7, CCZ1, CCZ1B,
CD109, CD226, CD24, CD274, CD2BP2, CD300A, CD37, CD4, CD40, CD59, CD80, CD82, CD84, CD8A, CD8B, CD99L2, CD99P1, CDADC1, CDC123, CDC14B, CDC20B, CDC23, CDC25A, CDC26, CDC27,
CDC34, CDC37L1, CDC40, CDC42BPA, CDC42EP5, CDC5L, CDCA2, CDCA3, CDCA4, CDCA5, CDCA7L, CDH2, CDH24, CDH4, CDH5, CDHR5, CDIN1, CDK1, CDK11A, CDK11B, CDK18, CDK19, CDK20, CDK5RAP1, CDK5RAP2,
CDK5RAP3, CDK8, CDKL2, CDKL3, CDKL5, CDKN1B, CDKN2B-AS1, CDKN3, CDO1, CDON, CDPF1, CDT1, CDYL2, CEBPA, CEBPZ, CELF5, CELF6, CELSR2, CELSR3, CENATAC, CENPA, CENPBD1P, CENPE, CENPF, CENPH,
CENPK, CENPL, CENPM, CENPO, CENPP, CENPQ, CENPU, CEP104, CEP112, CEP120, CEP131, CEP135, CEP152, CEP162, CEP170, CEP170B, CEP19, CEP192, CEP250, CEP290, CEP295, CEP350, CEP43, CEP44, CEP55,
CEP57, CEP63, CEP68, CEP72, CEP76, CEP78, CEP83, CEP89, CERCAM, CERKL, CERS4, CERS5, CERT1, CES1P1, CES3, CETN2, CETN3, CFAP100, CFAP119, CFAP144, CFAP161, CFAP206, CFAP20DC, CFAP210, CFAP221,
CFAP251, CFAP263, CFAP276, CFAP298, CFAP300, CFAP410, CFAP418, CFAP43, CFAP44, CFAP45, CFAP46, CFAP47, CFAP57, CFAP58, CFAP61, CFAP65, CFAP69, CFAP70, CFAP74, CFAP91, CFAP95, CFL1P1, CFLAR-AS1, CGNL1, CH25H,
CHAC1, CHAC2, CHAF1B, CHAMP1, CHCHD3, CHCHD4, CHCHD5, CHCHD6, CHD5, CHD6, CHD7, CHD8, CHEK2, CHERP, CHFR, CHGB, CHIC1, CHKB, CHKB-CPT1B, CHLSN, CHM, CHMP1A, CHMP1B, CHMP4C, CHN1,
CHPF2, CHRDL1, CHRDL2, CHRM1, CHRNA5, CHRNA7, CHRNB4, CHRNE, CHST10, CHST13, CHST14, CHST15, CHST2, CHST3, CHST6, CHST9, CHSY1, CHSY3, CHTF18, CHTF8, CHUK, CIAO1, CIAO3, CIAPIN1, CIB2,
CIBAR1, CIBAR1-DT, CIDEA, CIDECP1, CILP, CILP2, CIMAP1C, CIMAP3, CIMIP2B, CIMIP2C, CIMIP6, CINP, CIP2A, CIPC, CIRBP, CIRSR, CISD2, CIT, CITED1, CITED2, CITED4, CKAP2L, CKAP4, CKAP5, CKMT2,
CKS2, CLASP1, CLBA1, CLCC1, CLCN4, CLCN5, CLCN7, CLDN1, CLDN12, CLDN8, CLEC2L, CLGN, CLHC1, CLIC3, CLIC4, CLIP1, CLIP3, CLIP4, CLMB, CLN5, CLN6, CLN8, CLNS1A, CLP1, CLPB,
CLPSL2, CLPTM1L, CLSTN1, CLTCL1, CLU, CLUL1, CLVS2, CLXN, CLYBL, CMAHP, CMC2, CMPK1, CMPK2, CMSS1, CMTM3, CMTM8, CMTR2, CNDP2, CNEP1R1, CNIH3, CNN3, CNOT10, CNOT11, CNOT3, CNOT6,
CNOT6L, CNOT7, CNOT9, CNP, CNPY1, CNPY4, CNST, CNTN4, CNTN5, CNTNAP2, CNTROB, COA1, COA4, COA5, COA6, COA8, COBL, COCH, COG1, COG4, COG5, COG6, COG7, COG8, COIL,
COL11A1, COL14A1, COL18A1, COL21A1, COL22A1, COL23A1, COL24A1, COL25A1, COL27A1, COL4A1, COL4A2, COL4A3, COL4A4, COL7A1, COL8A2, COL9A3, COLCA1, COLGALT1, COMMD1, COMMD10, COMMD2, COMMD3, COMMD3-BMI1, COMMD4, COMMD6,
COMMD8, COMT, COPA, COPB1, COPB2, COPE, COPG1, COPG2, COPRS, COPS2, COPS4, COPS9, COPZ1, COQ2, COQ3, COQ5, COQ7, COQ8A, COQ9, CORO1B, CORO2B, COX11, COX15, COX20, COX4I1,
COX6A1, COX7A2, COXFA4, COXFA4L2, CPA6, CPAMD8, CPAP, CPD, CPE, CPEB1, CPEB3, CPLANE1, CPLANE2, CPLX1, CPNE7, CPNE8, CPQ, CPSF1, CPSF2, CPSF3, CPSF4, CPSF7, CPT1C, CPVL, CPXM1,
CR1, CR1L, CR2, CRABP2, CRACDL, CRACR2A, CRADD, CRAT, CREB1, CREB3L1, CREB3L4, CREBL2, CREG1, CREG2, CRELD1, CRELD2, CRIP3, CRIPT, CRISPLD1, CRMP1, CROT, CRPPA, CRTAC1, CRTC1, CRTC3,
CRY1, CRYBA2, CRYGN, CRYL1, CSF2RB, CSF3, CSGALNACT2, CSNK1G1, CSNK1G3, CSNK2A2, CSPG4, CSRNP3, CSRP2, CSTB, CSTF1, CSTF2, CSTF3, CSTPP1, CTC1, CTDP1, CTDSPL, CTNNA2, CTNNAL1, CTNNBL1, CTNS,
CTR9, CTSE, CTSF, CTSL, CTSO, CTTNBP2, CTU1, CTXN1, CTXN2, CUL4A, CUL9, CUX1, CWC15, CWC22, CWF19L1, CWF19L2, CXADR, CXCL16, CXCL2, CXCL3, CXCL6, CXorf58, CXXC4, CXXC5, CYB561,
CYB561A3, CYB561D2, CYB5A, CYB5B, CYB5D1, CYB5R1, CYB5R2, CYB5R5, CYBA, CYCS, CYFIP1, CYLD, CYP24A1, CYP26A1, CYP27A1, CYP2B6, CYP2J2, CYP2R1, CYP2U1, CYP39A1, CYP4F11, CYP4F12, CYP4F22, CYP51A1, CYRIB,
CYTL1, CYYR1, CZIB, D2HGDH, DAB1, DACH2, DAD1, DAGLB, DALRD3, DAP, DAP3, DARS1, DARS2, DAW1, DBF4B, DBI, DBN1, DBNDD1, DBT, DBX2, DCAF1, DCAF10, DCAF12L2, DCAF13, DCAF17,
DCAF4, DCBLD1, DCBLD2, DCDC1, DCHS1, DCHS2, DCN, DCP2, DCPH1, DCTD, DCTN3, DCTN5, DCTN6, DCUN1D1, DCUN1D2, DCXR, DDB1, DDC, DDI2, DDIT4L, DDO, DDX11, DDX11L2, DDX12P, DDX17,
DDX19A, DDX20, DDX23, DDX41, DDX42, DDX46, DDX49, DDX50, DDX51, DDX52, DDX54, DDX55, DDX59, DDX60, DDX60L, DECR1, DEDD, DEF8, DEFB1, DEGS2, DEK, DELE1, DEMA1, DENND11, DENND1C,
DENND2B, DENND2C, DENND2D, DENND4A, DENND5B, DENND6A, DENND6B, DEPDC1, DEPDC1B, DEPDC5, DERA, DERL2, DERL3, DESI1, DET1, DEUP1, DEXI, DFFA, DFFB, DGAT2, DGCR5, DGCR6, DGCR6L, DGCR8, DGKE,
DGKG, DGKH, DGKI, DGKK, DGKZ, DGUOK, DHCR24, DHCR7, DHDH, DHFR, DHFR2, DHODH, DHPS, DHRS1, DHRS12, DHRS13, DHRS4L1, DHRS4L2, DHRS7B, DHX29, DHX30, DHX34, DHX35, DHX38, DHX40,
DHX57, DIAPH3, DIDO1, DIP2C-AS1, DIPK1A, DIPK1B, DIPK1C, DIRAS2, DIRAS3, DIRC3, DIS3, DIS3L2, DISP1, DISP3, DKC1, DKK1, DLD, DLEU2, DLEU7, DLG4, DLG5, DLGAP5, DLL4, DLX4, DMAC2,
DMAC2L, DMAP1, DMC1, DMRT2, DMTF1, DMXL1, DMXL2, DNA2, DNAAF1, DNAAF10, DNAAF11, DNAAF19, DNAAF3, DNAAF4-CCPG1, DNAAF8, DNAAF9, DNAH10, DNAH11, DNAH12, DNAH14, DNAH6, DNAH7, DNAH8, DNAI2, DNAI3,
DNAI4, DNAI7, DNAJA1, DNAJA2, DNAJB11, DNAJB2, DNAJB9, DNAJC10, DNAJC12, DNAJC13, DNAJC14, DNAJC17, DNAJC18, DNAJC19, DNAJC21, DNAJC22, DNAJC24, DNAJC27, DNAJC27-AS1, DNAJC28, DNAJC30, DNAJC9-AS1, DNAL4, DNASE1L1, DNER,
DNLZ, DNM1P46, DNM3OS, DNMBP, DNMT1, DNMT3B, DNPEP, DNTTIP1, DNTTIP2, DOCK1, DOCK10, DOCK2, DOCK3, DOCK6, DOCK7, DOCK8-AS1, DOCK9, DOK2, DOK5, DOK7, DOLK, DONSON, DPCD, DPEP2, DPF1,
DPF3, DPH2, DPH5, DPH6, DPM1, DPP3, DPP6, DPP7, DPP9, DPT, DPY19L2, DPY19L2P2, DPY19L2P4, DPY19L4, DPY30, DPYS, DPYSL2, DPYSL4, DRAM2, DRC1, DRC11, DRC2, DRC5, DRC9, DRD1,
DRD2, DRD4, DRD5, DROSHA, DSCC1, DSEL, DSN1, DSTYK, DTD1, DTD2, DTL, DTNB, DTNBP1, DTWD1, DTWD2, DTX2, DTX3, DTX3L, DTYMK, DUOX1, DUOX2, DUOXA1, DUOXA2, DUS2, DUSP14,
DUSP19, DUSP2, DUSP22, DUSP3, DUSP6, DUSP8, DUT, DXO, DYDC1, DYDC2, DYM, DYNC1H1, DYNC1LI1, DYNC1LI2, DYNC2H1, DYNC2I1, DYNC2I2, DYNLRB1, DYNLRB2, DYNLT1, DYNLT2, DYNLT2B, DYNLT3, DYNLT5, DYRK1A,
DYRK3, DZANK1, DZIP1, DZIP3, E2F1, E2F6, E2F7, EAF1, EBF2, EBF3, EBF4, EBP, ECD, ECE2, ECEL1, ECH1, ECHDC2, ECI1, ECI2, ECPAS, ECT2L, EDC3, EDEM2, EDEM3, EDF1,
EDNRA, EEF1A2, EEF1AKMT2, EEF1AKMT3, EEF1B2, EEF1D, EEF1DP3, EEF1E1, EEF1E1-BLOC1S5, EEF1G, EEF2, EEF2KMT, EEFSEC, EEIG2, EFCAB10, EFCAB12, EFCAB13, EFCAB6, EFCAB7, EFHC1, EFHC2, EFHD1, EFNA4, EFNB3, EFR3B,
EFS, EFTUD2, EGFEM1P, EGFLAM, EHD4, EHHADH, EHMT1, EID1, EID2, EID3, EIF1AD, EIF1AX, EIF1B, EIF2A, EIF2AK2, EIF2AK4, EIF2B1, EIF2D, EIF2S1, EIF2S2, EIF2S3, EIF3D, EIF3F, EIF3G, EIF3J,
EIF4A3, EIF4E1B, EIF4E2, EIF4ENIF1, EIF5, EIF5A2, EIF5B, EIF6, ELAPOR1, ELAPOR2, ELAVL1, ELAVL2, ELAVL4, ELFN2, ELL3, ELMOD1, ELMOD2, ELOB, ELOF1, ELOVL2, ELOVL3, ELOVL4, ELOVL7, ELP1, ELP2,
ELP3, ELP4, EMB, EMBP1, EMC1, EMC2, EMC3, EMC4, EMC7, EMC8, EME1, EMID1, EMILIN2, EML1, EML5, EMSY, EMX1, EMX2, EN2, ENAH, ENGASE, ENHO, ENO1, ENO4, ENOX1,
ENPEP, ENPP1, ENPP2, ENPP4, ENPP5, ENSA, ENTPD3, ENTPD4, ENTPD5, ENTPD7, ENTPD8, ENTR1, ENTREP2, EOGT, EOLA1, EP400, EPB41, EPB41L4A, EPB41L5, EPC2, EPG5, EPHA1, EPHA3, EPHA4, EPHA6,
EPHA8, EPHB6, EPHX2, EPHX3, EPM2AIP1, EPOP, EPS8L1, ERAL1, ERBB2, ERBIN, ERCC1, ERCC2, ERCC3, ERCC5, ERCC6L, ERCC6L2, ERCC6L2-AS1, ERCC8, ERG28, ERGIC3, ERI2, ERI3, ERICH1, ERICH3, ERICH5,
ERICH6, ERICH6B, ERLEC1, ERLN, ERMAP, ERMARD, ERN1, ERO1A, ERO1B, ERP29, ERP44, ERVK13-1, ERVMER34-1, ESD, ESPL1, ESR2, ESRP1, ESX1, ESYT3, ETF1, ETFA, ETFB, ETFDH, ETFRF1, ETNK2,
ETNPPL, ETV5, ETV7, EVA1C, EVI5L, EXD3, EXO1, EXOC1, EXOC2, EXOC3, EXOC3-AS1, EXOC7, EXOC8, EXOSC1, EXOSC10, EXOSC3, EXOSC4, EXOSC5, EXOSC6, EXOSC7, EXOSC9, EXTL1, EXTL3, EYA1, EZH1,
EZH2, F10, F13A1, F2R, F3, F5, FA2H, FAAP100, FABP1, FABP2, FABP5, FADS2, FADS6, FAF1, FAF2, FAH, FAHD1, FAHD2A, FAIM2, FAM111B, FAM120A2P, FAM120AOS, FAM120B, FAM124A, FAM131C,
FAM135A, FAM135B, FAM13A, FAM13B, FAM13C, FAM149A, FAM149B1, FAM151B, FAM156A, FAM161B, FAM162B, FAM167A, FAM168A, FAM168B, FAM171A2, FAM184B, FAM185A, FAM201A, FAM204A, FAM20A, FAM20B, FAM215A, FAM216A, FAM217B, FAM218A,
FAM220A, FAM229B, FAM234B, FAM241A, FAM241B, FAM24B, FAM24B-CUZD1, FAM27C, FAM3A, FAM3B, FAM3D, FAM47E-STBD1, FAM53A, FAM66B, FAM66C, FAM66D, FAM76A, FAM78B, FAM81A, FAM86C1P, FAM86DP, FAM86EP, FAM89A, FAM90A1, FAM91A1,
FAN1, FANCA, FANCC, FANCD2, FANCE, FANCF, FANCG, FANCI, FANCL, FANCM, FAR1, FARS2, FASN, FASTK, FASTKD3, FASTKD4, FAT4, FAXC, FBF1, FBH1, FBL, FBLIM1, FBLL1, FBLN7, FBN2,
FBXL13, FBXL17, FBXL18, FBXL19-AS1, FBXL20, FBXL21P, FBXL3, FBXL6, FBXL9P, FBXO11, FBXO16, FBXO17, FBXO2, FBXO22, FBXO25, FBXO3, FBXO30, FBXO38, FBXO4, FBXO41, FBXO42, FBXO45, FBXO46, FBXO47, FBXO5,
FBXO8, FBXW11, FBXW2, FBXW4, FBXW8, FBXW9, FCF1, FCHO1, FCHSD1, FCHSD2, FCRL5, FCSK, FDFT1, FDXACB1, FDXR, FEM1A, FEN1, FERMT3, FERRY3, FGD3, FGD6, FGF10, FGF11, FGF12, FGF13,
FGF14-IT1, FGF18, FGF5, FGF7, FGFR1OP2, FGGY, FGR, FH, FHAD1, FHIP1A, FHIP1B, FHIP2B, FHIT, FHL2, FHOD3, FIG4, FIGN, FIGNL1, FILIP1, FIRRM, FKBP11, FKBP15, FKBP1B, FKBP5, FKBP8,
FKRP, FKTN, FLCN, FLJ16779, FLJ22184, FLJ30679, FLJ36000, FLJ36777, FLJ42393, FLRT2, FLT1, FLT3, FLT4, FLVCR1, FLVCR1-DT, FLYWCH2, FMO4, FN1, FN3K, FNBP1, FNBP1L, FNBP4, FNDC1, FNDC3A, FNDC4,
FNIP1, FNTA, FNTB, FOLH1, FOXD3, FOXH1, FOXI2, FOXI3, FOXM1, FOXN2, FOXN3, FOXQ1, FOXRED2, FOXS1, FPGT, FPGT-TNNI3K, FRA10AC1, FRAS1, FRAT2, FREM2, FREM3, FRG1BP, FRMD3, FRMD4B, FRMD6-AS1,
FRMPD1, FRMPD4, FRRS1, FRRS1L, FRY, FRZB, FSAF1, FSBP, FSD1, FSD1L, FSIP1, FSIP2, FSTL4, FSTL5, FTCDNL1, FTL, FTO, FTSJ3, FUBP3, FUNDC1, FUZ, FXYD5, FYCO1, FZD10, FZD2,
G0S2, G3BP1, G6PD, GAA, GAB3, GABBR2, GABPA, GABPB1-IT1, GABRA2, GABRB2, GABRD, GABRE, GAD1, GADD45A, GADD45G, GADL1, GAL, GALK2, GALNS, GALNT10, GALNT11, GALNT12, GALNT3, GALNT6, GALNT7,
GALNTL6, GALR1, GAN, GAPVD1, GAR1, GAREM1, GARIN5A, GARRE1, GARS1, GART, GAS1, GAS2L3, GAS5, GATA5, GATAD1, GATAD2A, GATB, GATD1, GBA1LP, GBE1, GBF1, GBGT1, GBP1P1, GBP4, GBP5,
GBX1, GCA, GCFC2, GCLM, GCOM1, GCSAM, GCSH, GDAP1, GDAP1L1, GDAP2, GDE1, GDF7, GDPD5, GEMIN4, GEMIN6, GEMIN8, GEN1, GFM2, GFOD1, GFOD2, GFOD3P, GFPT2, GFRA1, GFRA3, GGA1,
GGACT, GGH, GGN, GGPS1, GGT1, GGT5, GGT6, GID4, GID8, GIMAP2, GIMAP5, GINM1, GINS2, GINS3, GINS4, GIPC1, GJA3, GJB6, GJC3, GKAP1, GLA, GLB1, GLB1L, GLB1L2, GLB1L3,
GLDC, GLE1, GLI3, GLIPR1, GLMN, GLMP, GLO1, GLOD4, GLP1R, GLRA2, GLRA3, GLRB, GLRX5, GLS2, GLT1D1, GLT8D1, GLT8D2, GLUD2, GLYATL1, GLYR1, GM2A, GMCL1, GMEB1, GMNC, GMPR,
GMPR2, GNA12, GNA14, GNAQ, GNAS, GNAZ, GNB1L, GNL2, GNMT, GNPAT, GNPDA1, GNPDA2, GNPTG, GNRHR2, GNS, GOLGA1, GOLGA2, GOLGA5, GOLGA7B, GOLGA8A, GOLGA8B, GOLGB1, GOLM2, GOLPH3L, GOLT1A,
GOLT1B, GON7, GORAB, GORASP1, GOSR1, GOT1, GPALPP1, GPAM, GPAT4, GPATCH11, GPATCH2, GPATCH3, GPATCH4, GPBP1L1, GPC1, GPC2, GPC3, GPC4, GPD1, GPHRA, GPM6B, GPN1, GPN3, GPR12, GPR137,
GPR137C, GPR15, GPR150, GPR152, GPR155, GPR157, GPR158, GPR161, GPR162, GPR173, GPR176, GPR21, GPR27, GPR3, GPR35, GPR63, GPR68, GPR75, GPR75-ASB3, GPR83, GPRC5B, GPRIN2, GPS1, GPSM1, GPSM2,
GPT2, GPX8, GRAMD1C, GRAMD2A, GRB14, GREB1L, GRHL1, GRHL3, GRIA2, GRID1, GRIK1, GRIN1, GRIPAP1, GRK3, GRK4, GRM2, GRN, GRPEL1, GRPEL2, GRTP1, GSAP, GSG1L, GSK3A, GSS, GSTCD,
GSTM1, GSTM2, GSTM5, GSTO2, GSTT1, GSTZ1, GTF2E1, GTF2F1, GTF2F2, GTF2H1, GTF2H2C, GTF2H2C_2, GTF2H3, GTF2H5, GTF2IRD1, GTF3C1, GTF3C2, GTF3C3, GTF3C5, GTF3C6, GTPBP10, GTPBP4, GTSE1, GTSE1-DT, GTSF1
